Organism: Homo sapiens
Source: miEAA, NPInter precursor

microRNAs (2):
- hsa-mir-222
- hsa-mir-6766

microRNA set: PAIP2
